GO term: positive regulation of lymphocyte activation
Species: Xenopus laevis
Database: Gene Ontology annotations
Description: Any process that activates or increases the frequency, rate or extent of lymphocyte activation.
Identifier: GO:0051251
Synonyms: up regulation of lymphocyte activation; up-regulation of lymphocyte activation; upregulation of lymphocyte activation
Parent terms: is a positive regulation of leukocyte activation; is a regulation of lymphocyte activation
Regulates: positively regulates lymphocyte activation
Child terms with annotated genes: positive regulation of lymphocyte differentiation (6); positive regulation of T cell activation (8); positive regulation of B cell activation (5)
Aspect: biological process
Evidence codes: IEA electronic annotation

Genes annotated directly (2):
- bcl6.S (BCL6, transcription repressor S homeolog): acts upstream of or within, IEA
- bcl6.L (BCL6, transcription repressor L homeolog): acts upstream of or within, IEA

Further genes annotated to more specific terms (13):
- ambra1.S (autophagy/beclin-1 regulator 1 S homeolog)
- brd4.L (bromodomain containing 4 L homeolog)
- brd4.S (bromodomain containing 4 S homeolog)
- foxo3.L (forkhead box O3 L homeolog)
- hmces.L (5-hydroxymethylcytosine binding, ES cell specific L homeolog)
- hsph1.L (heat shock protein family H (Hsp110) member 1 L homeolog)
- hsph1.S (heat shock protein family H (Hsp110) member 1 S homeolog)
- klhl25.L (kelch like family member 25 L homeolog)
- kmt5b.L (lysine methyltransferase 5B L homeolog)
- kmt5b.S (lysine methyltransferase 5B S homeolog)
- kmt5c.L (lysine (K)-specific methyltransferase 5C L homeolog)
- sox12.S (SRY-box 12 S homeolog)
- tp53bp1.L (tumor protein p53 binding protein 1 L homeolog)
